Figla (folliculogenesis specific basic helix-loop-helix)
Mus musculus, DoRothEA, low-confidence levels D and E

Confidence scale: A (highest, curated) to E (lowest, predicted from motifs or co-expression)

Confidence E, positive mode of regulation (409):
Tsfm, Dnajc11, Acvr2b, Tnnt3, Dnah8, Ccdc150, Ccdc88c, Slc17a1, Trappc1, Ucn3, Klhl12, Tnfrsf17, Dsg1a, Hpd, Zfp524, Hid1, Mlip, Or9i1b, Mx2, Pnpla1, Mecp2, Cpt1c, Lrrc43, Elmo2, Psme3ip1,
Neb, Rnf25, Zfp78, Gpx2, Cela3a, Thop1, Ankrd6, Ajuba, Camta2, Dip2c, Plxnd1, Fgfr1, Rasa4, Gatm, Naa25, Krt79, Or9i1, Dchs2, Alpk1, Ikzf1, Col4a4, Ttll3, Syne1, Serpinb1b, Hace1,
Gprasp3, Slc26a10, Smad7, Eif2ak4, Krtap4-7, Fsd1, Lonrf3, Cct3, Tmub2, Zfp280d, Rigi, Scn10a, Dclre1c, Alkbh8, Mx1, Hsd17b13, Bcar1, Fut10, Hsd3b7, Aspdh, Fblim1, Dusp14, Pcdh15, Erbb3, Prkcg,
Ttll9, Lcmt2, Hmga1b, Hmga1, Celsr1, Rimbp3, Atp8b4, Timm23, Prss38, Gtf3a, Mthfr, Arl4a, Metap1d, Trp53bp1, Acss3, Efcab12, Mcm7, Npnt, Pcnt, Mgst1, Tpm1, Erc1, Samd4, Ints6, Cecr2,
Krtap5-2, Cisd1, Tpd52, Slc45a4, Galr3, Cdc42se2, Ntmt1, Myadml2, Or9i14, Aup1, Rusc2, Hoxd9, 4930433I11Rik, Ptp4a1, Tead3, Cdh9, Tecpr2, Wfdc9, Cyb5r3, Myof, Ccdc159, Phactr3, Higd1c, Zfp457, Ryr2,
Isoc2a, Fndc3a, Upf3b, Acbd4, Mgat4a, Ly6g5c, Epb41l4a, Dlat, Alx3, Kcnk4, Rdh14, Dnah10, Bnip5, Tbc1d22a, Shf, Vti1b, Map3k4, Ptges2, Alms1, Pprc1, Pabpc1l, Gpr50, Elp3, Htra2, Nudt7,
Pcsk7, Tinf2, Uba1, Trpc1, Neil2, Zbtb10, Kat14, Tmem205, Mosmo, Fgf9, Kdm8, Ncan, Fbxw5, Kif6, Lck, Arhgap9, Rabggta, Zfp622, Atoh7, Akap13, Emsy, Zfp738, Grb7, Esr1, Pou2f1,
CN725425, Fetub, Dennd11, Tmem26, Lmf1, Uroc1, Wnt5b, Sephs1, Grm7, Chrna3, Tubgcp6, Chct1, Ipmk, Pbxip1, Pglyrp2, Pik3c2b, Mrps15, Serpinb1c, Ap4m1, Ckap5, Fezf2, Itgb2, Ergic3, Deup1, B3galt5,
Atf7ip2, Fiz1, Limch1, Tbcb, Btbd1, Smtnl2, Taf5l, Eaf2, Kbtbd8, Impg2, Msr1, Oaz1, Nutm2, Cep162, Pls3, Acaa2, Sec16b, Wnt16, Lrrc51, Ap4b1, Iqcg, Agxt2, Dnmt1, Rad54l, Tmem82,
R3hdm1, Carmil1, Tcf3, Stmn4, Pdyn, Ccdc54, Slc9c1, Cfap263, Gnpda1, Armcx4, Wfs1, Tead2, Hyls1, Clptm1l, Lrrn3, Mlf1, Sh3tc1, Wscd2, Poli, Traf7, Ly9, Tubgcp2, Krtap7-1, Tmprss7, Lrrc8c,
Ppm1a, Ubfd1, Guca1a, Add1, Plek, Cntrob, Kif9, Ugt1a2, Ucp1, Baiap2l2, Cox19, Mrpl2, Sbf2, Igsf11, Piwil2, Upk1a, Fam76a, Sstr2, Cstl1, Dmrta1, Hectd3, Dntt, Cela3b, Ccn5, Rasgrp4,
Dock2, Emc1, Clnk, Pld5, Gpr146, Chmp1b, Baalc, Serpinb1a, Hdgfl1, Zranb3, Dclk2, Lrsam1, Bbs7, Cabin1, Tmem150c, Tmem182, Chchd3, Serpina11, Ano2, Fbxw8, Cplane1, Rab9, Slc34a3, Def8, Chrna1,
Vsir, Enpp7, Kifc3, Donson, Arsg, Plxnb1, Il7r, Hepacam2, Sncaip, Tvp23a, Sipa1l1, Sphk2, Ift122, Ppp1r3b, Pdcd2, Plod2, Zfp3, Fam25a, Il17rd, Mybpc2, Xrcc4, Chpt1, Trhr, Kif18b, Cdipt,
Nhs, Inppl1, E130308A19Rik, Ces4a, Ttn, Dtl, Glyctk, Hyi, Ugt1a5, Ttc7, Gngt1, Gcnt2, Ears2, Dmkn, Ubap2, Zic4, Glb1l2, Faxc, Hmcn1, Dnph1, Prrt4, Map3k5, Zfp953, Dcdc2c, Smad3,
Smug1, Pdia6, Glis1, Pdia2, Ints1, Nxn, Sppl2b, Cpeb1, Exph5, Afap1l2, Dennd4c, Zfp595, Acot6, Kdm5c, Naa35, Vnn3, Ttc9, Dsg1c, Isoc2b, Gcnt4, Usp46, Snca, Cep126, Adgb, Atp5mc3,
Ccsap, Ocrl, Mapk10, Arhgef26, Lyset, Pgr, Krtap4-16, Emb, Wdr37, Nphp3, Edn2, Rpl18a, Chmp1a, Rps6ka1, Cep41, Carm1, Pus10, Ttbk1, Setd2, Usp36, Kif15, Coq8a, Sptbn1, Pgm3, Mrps26,
Nrxn1, Akna, Atp6v1c1, Strn4, Kcnn4, Tnip3, Dsg1b, Dpf3, Adap1
